GO term: guanine phosphoribosyltransferase activity
Species: Candida albicans SC5314
Database: Gene Ontology annotations
Description: Catalysis of the reaction: GMP + diphosphate = guanine + 5-phospho-alpha-D-ribose 1-diphosphate.
Identifier: GO:0052657
Parent terms: is a purine phosphoribosyltransferase activity
Aspect: molecular function
Evidence codes: IEA electronic annotation

Genes annotated directly (1):
- HPT1 (hypoxanthine phosphoribosyltransferase): enables, IEA
